Colon - Sigmoid Female 50-59
Homo sapiens, Enrichr library GTEx Tissues V8 2023

Set type: genes expressed above or below average in a tissue or tissue sample
Resource: https://gtexportal.org/home/

Up-regulated or higher (100):
- ABL1 (ABL proto-oncogene 1, non-receptor tyrosine kinase)
- ACTG2 (actin gamma 2, smooth muscle)
- ADAM33 (ADAM metallopeptidase domain 33)
- ANKFY1 (ankyrin repeat and FYVE domain containing 1)
- ARRDC4 (arrestin domain containing 4)
- ATP2B4 (ATPase plasma membrane Ca2+ transporting 4)
- BAG2 (BAG cochaperone 2)
- BMP3 (bone morphogenetic protein 3)
- BTC (betacellulin)
- CAB39L (calcium binding protein 39 like)
- CACNA1C (calcium voltage-gated channel subunit alpha1 C)
- CACNA1H (calcium voltage-gated channel subunit alpha1 H)
- CCL11 (C-C motif chemokine ligand 11)
- CDK8 (cyclin dependent kinase 8)
- CHRDL2 (chordin like 2)
- CHRM2 (cholinergic receptor muscarinic 2)
- CHRNA3 (cholinergic receptor nicotinic alpha 3 subunit)
- CNN1 (calponin 1)
- COL24A1 (collagen type XXIV alpha 1 chain)
- COL6A1 (collagen type VI alpha 1 chain)
- CSRP1 (cysteine and glycine rich protein 1)
- EML1 (EMAP like 1)
- FBXL22 (F-box and leucine rich repeat protein 22)
- FOXF1 (forkhead box F1)
- FOXP2 (forkhead box P2)
- FZD7 (frizzled class receptor 7)
- GALR2 (galanin receptor 2)
- GJC1 (gap junction protein gamma 1)
- GLB1L2 (galactosidase beta 1 like 2)
- GLI3 (GLI family zinc finger 3)
- GLP2R (glucagon like peptide 2 receptor)
- HAND1 (heart and neural crest derivatives expressed 1)
- HAND2 (heart and neural crest derivatives expressed 2)
- HDAC4 (histone deacetylase 4)
- HOXB3 (homeobox B3)
- HOXB4 (homeobox B4)
- HOXD10 (homeobox D10)
- HOXD11 (homeobox D11)
- HOXD12 (homeobox D12)
- HOXD13 (homeobox D13)
- ILK (integrin linked kinase)
- KCNMA1 (potassium calcium-activated channel subfamily M alpha 1)
- KCNQ4 (potassium voltage-gated channel subfamily Q member 4)
- KIZ (kizuna centrosomal protein)
- KLHL23 (kelch like family member 23)
- LIMS2 (LIM zinc finger domain containing 2)
- LRCH2 (leucine rich repeats and calponin homology domain containing 2)
- LRIG1 (leucine rich repeats and immunoglobulin like domains 1)
- LRRC3 (leucine rich repeat containing 3)
- MAB21L2 (mab-21 like 2)
- MASP1 (MBL associated serine protease 1)
- MFHAS1 (multifunctional ROCO family signaling regulator 1)
- MID1 (midline 1)
- MRGPRD (MAS related GPR family member D)
- MRGPRF (MAS related GPR family member F)
- MYH11 (myosin heavy chain 11)
- MYLK (myosin light chain kinase)
- NKX2-3 (NK2 homeobox 3)
- NKX3-2 (NK3 homeobox 2)
- NRP2 (neuropilin 2)
- NT5DC3 (5'-nucleotidase domain containing 3)
- NTSR1 (neurotensin receptor 1)
- NXN (nucleoredoxin)
- PBX3 (PBX homeobox 3)
- PDE9A (phosphodiesterase 9A)
- PDZRN3 (PDZ domain containing ring finger 3)
- PDZRN4 (PDZ domain containing ring finger 4)
- PGM5 (phosphoglucomutase 5)
- PHOX2B (paired like homeobox 2B)
- PLA2G2C (phospholipase A2 group IIC)
- PLA2G4A (phospholipase A2 group IVA)
- PLEKHO1 (pleckstrin homology domain containing O1)
- PNCK (pregnancy up-regulated nonubiquitous CaM kinase)
- PRPH (peripherin)
- PTBP2 (polypyrimidine tract binding protein 2)
- PTCHD1 (patched domain containing 1)
- PTGFRN (prostaglandin F2 receptor inhibitor)
- RAB23 (RAB23, member RAS oncogene family)
- RNF150 (ring finger protein 150)
- ROR2 (ROR family WNT receptor 2)
- SAXO6 (stabilizer of axonemal microtubules 6)
- SEMA3A (semaphorin 3A)
- SMTN (smoothelin)
- SPOP (speckle type BTB/POZ protein)
- STON1-GTF2A1L (STON1-GTF2A1L readthrough)
- SYDE2 (synapse defective Rho GTPase homolog 2)
- SYNM (synemin)
- TACR2 (tachykinin receptor 2)
- TBC1D1 (TBC1 domain family member 1)
- TEAD3 (TEA domain transcription factor 3)
- TES (testin LIM domain protein)
- TGFB1I1 (transforming growth factor beta 1 induced transcript 1)
- TIPE1 (TNF alpha induced protein 8 like 1)
- TMTC2 (transmembrane O-mannosyltransferase targeting cadherins 2)
- TSPAN11 (tetraspanin 11)
- TSPAN2 (tetraspanin 2)
- UBXN10 (UBX domain protein 10)
- WNT9A (Wnt family member 9A)
- ZACN (zinc activated ion channel)
- ZNF219 (zinc finger protein 219)
